Organism: Rattus norvegicus
Source: Rat Genome Database disease ontology annotations
Evidence codes: ISO sequence orthology

Genes annotated directly (4):
- Il5 (interleukin 5): resistance, ISO PMID:9697734
- Stat6 (signal transducer and activator of transcription 6): severity, ISO PMID:18273035
- Cd1d1 (CD1d1 molecule): ISO PMID:22347409
- Ctla4 (cytotoxic T-lymphocyte-associated protein 4): susceptibility, ISO PMID:22288822

Disease: urinary schistosomiasis
A schistosomiasis that involves parasitic infection of the urinary tract caused by a digenetic trematode Schistosoma haematobium causing cystitis, ureteritis, fibrosis of the bladder and haematuria, which can progress to bladder cancer.
Identifier: DOID:1394
Synonyms: bladder schistosomiasis; cystitis with bilharziasis; schistosoma haematobium; schistosoma hematobium infection; Schistosoma hematobium infectious disease; schistosomiasis due to schistosoma haematobium
Parent terms: is a urinary tract infection; is a schistosomiasis; is a bladder disease
